GO term: positive regulation of natural killer cell degranulation
Species: Homo sapiens
Database: Gene Ontology annotations
Description: Any process that activates or increases the frequency, rate or extent of natural killer cell degranulation.
Identifier: GO:0043323
Synonyms: positive regulation of natural killer cell granule exocytosis; positive regulation of NK cell degranulation; positive regulation of NK cell granule exocytosis; up regulation of natural killer cell degranulation; up-regulation of natural killer cell degranulation; upregulation of natural killer cell degranulation
Parent terms: is a positive regulation of leukocyte degranulation; is a regulation of natural killer cell degranulation; is a positive regulation of natural killer cell mediated cytotoxicity
Regulates: positively regulates natural killer cell degranulation
Aspect: biological process
Evidence codes: IDA direct assay; IMP mutant phenotype

Genes annotated directly (5):
- AP1G1 (adaptor related protein complex 1 subunit gamma 1): involved in, IMP PMID:23632890
- CD160 (CD160 molecule): involved in, IDA PMID:19109136
- HLA-F (major histocompatibility complex, class I, F): involved in, IDA PMID:27455421
- KLRC2 (killer cell lectin like receptor C2): involved in, IDA PMID:21825173
- LAMP1 (lysosome associated membrane protein 1): involved in, IMP PMID:23632890
